Organism: Homo sapiens
Source: Harmonizome dataset GeneSigDB Published Gene Signatures
Set type: PubMedID
Association: gene-PubMedID associations by PubMedID of publication reporting gene signature
Measurement: association by data aggregation

Genes (24):
- ADA (adenosine deaminase)
- ALDH5A1 (aldehyde dehydrogenase 5 family member A1)
- APOL1 (apolipoprotein L1)
- APOL2 (apolipoprotein L2)
- C1S (complement C1s)
- C3 (complement C3)
- CA2 (carbonic anhydrase 2)
- DZIP1 (DAZ interacting zinc finger protein 1)
- FYB1 (FYN binding protein 1)
- IFI44 (interferon induced protein 44)
- IFITM1 (interferon induced transmembrane protein 1)
- IGFBP7 (insulin like growth factor binding protein 7)
- IGKC (immunoglobulin kappa constant)
- IGLJ3 (immunoglobulin lambda joining 3)
- LGALS1 (galectin 1)
- MMP1 (matrix metallopeptidase 1)
- NRG1 (neuregulin 1)
- PAPSS2 (3'-phosphoadenosine 5'-phosphosulfate synthase 2)
- SKIL (SKI like proto-oncogene)
- TLR2 (toll like receptor 2)
- TPM1 (tropomyosin 1)
- TSPAN2 (tetraspanin 2)
- UBD (ubiquitin like modifier D)
- UCP2 (uncoupling protein 2)

Set: 15381369-Table2
Study: PMID:15381369
Link: http://genesigdb.org/genesigdb/signaturedetail.jsp?signatureId=15381369-Table2
